# negative regulation of transcription elongation by RNA polymerase II

Organism: Drosophila melanogaster
Source: Gene Ontology annotations
Aspect: biological process
Evidence codes: IBA biological aspect of ancestor; IC inferred by curator; IDA direct assay; NAS non-traceable author statement

Any process that stops, prevents, or reduces the frequency, rate or extent of transcription elongation, the extension of an RNA molecule after transcription initiation and promoter clearance by the addition of ribonucleotides, catalyzed by RNA polymerase II.

Genes annotated directly (8):
- bin3 (bicoid-interacting protein 3): involved in, NAS PMID:22379134
- Hexim (Hexamethylene bisacetamide inducible): involved in, IC PMID:22379134; NAS PMID:22379134
- Larp7 (La related protein 7): involved in, IC PMID:22379134; NAS PMID:22379134
- Nelf-A (Negative elongation factor A): involved in, IDA PMID:15741180; IDA PMID:20534440; IBA
- NELF-B (NELF-B): involved in, IDA PMID:15741180; IDA PMID:20534440; IBA
- Nelf-E (Negative elongation factor E): involved in, IDA PMID:15741180; IDA PMID:20534440; IBA
- snRNA:7SKa (small nuclear RNA 7SK a): involved in, IC PMID:22379134
- TH1 (TH1): involved in, IDA PMID:15741180; IDA PMID:20534440; IBA

Complexes and other annotated entities (2):
- 7SK small nuclear ribonuclearprotein: involved in, NAS PMID:22379134
- NELF negative elongation factor complex: involved in, IDA PMID:15741180

Identifier: GO:0034244
Synonyms: negative regulation of RNA elongation from RNA polymerase II promoter; negative regulation of transcription elongation from RNA polymerase II promoter
Parent terms: is a negative regulation of DNA-templated transcription, elongation; is a regulation of transcription elongation by RNA polymerase II
Regulates: negatively regulates transcription elongation by RNA polymerase II
